Organism: Homo sapiens
Source: Enrichr library PFOCR Pathways 2023
Set type: genes read from a pathway figure of a published paper
Resource: https://pfocr.wikipathways.org/

Genes (10):
PTEN, STAT1, EIF4B, CD28, MTOR, JAK2, APC, IRF1, BTLA, ZAP70

Set: PMC7305134 F4
Study: PMC7305134
